Organism: Homo sapiens
Source: DSigDB
Evidence: ChEMBL activity

Targets (7):
- CYP1A2 (cytochrome P450 family 1 subfamily A member 2): AC50 7943.28 nM
- CYP2C19 (cytochrome P450 family 2 subfamily C member 19)
- CYP2C9 (cytochrome P450 family 2 subfamily C member 9)
- CYP2D6 (cytochrome P450 family 2 subfamily D member 6 (gene/pseudogene))
- CYP3A4 (cytochrome P450 family 3 subfamily A member 4)
- HSD17B10 (hydroxysteroid 17-beta dehydrogenase 10): Potency 31622.8 nM
- TOP2A (DNA topoisomerase II alpha)

Compound: amsacrine
